Infrequent generalized seizures
Homo sapiens, Enrichr library DisGeNET

Set type: genes associated with a disease
Resource: https://www.disgenet.org

Genes (12):
XK, PRRT2, ASPA, FGFR3, ANO10, SCN8A, ADRA2B, SLC9A6, CTNND2, PLCB1, CNTN2, SCARB2
